Organism: Homo sapiens
Source: Harmonizome dataset COMPARTMENTS Text-mining Protein Localization Evidence Scores
Set type: cellular component
Association: protein-cellular component associations from automated text-mining of biomedical literature
Measurement: association by text-mining

Genes (301):
RTF1 CTR9 CDC73 CNDP2 LEO1 LDHB PGM1 PEPD PGM2 ACP1 LAP3 PGM3 H2BC18 H2BC26 H2BC9 H2BC5 H2BC4 H2BC7 H2BC1 SUPT5H VPS11 ENPEP INTS6 GLO1 CDK8
SETD1A IDH1 LDHA H3-7 H3-3B H3-3A PGD RPAP2 MPI INTS7 CREBBP INTS12 INTS1 CCNC HIPK4 INTS4 MED12 AK1 SUPT6H SETD2 CITED4 SUPT7L MIR192 BAZ1A CHD1
INTS11 SORD OR1E1 INTS3 INTS5 TRPV1 SHMT2 INIP ITPA FUCA1 ABHD16A SLC39A3 MYBL1 AK2 ENO1 PTBP2 IDH2 AK3 GRN IL19 TRIP4 OR4Q3 SESTD1 GPT2 PEBP1
CDK19 ESD GRIA1 NCOA1 PRTG MED13 GRIA4 INTS9 PIEZO1 RRP12 TRPA1 TPH1 MED17 SLC6A16 SLC6A9 PTER RANBP10 NLRP4 WNK3 GPT SLC6A13 OR5AC2 SLC39A1 MED16 PXK
SUPT4H1 STK16 PNP SLC6A12 GRIA3 LHX9 PLEKHF1 FOXE3 SSU72 SLC6A14 GSR SLC6A18 OSBP2 ADH1A ADK INPP5J TRPV2 SLC6A20 SLC6A17 TRRAP SLC6A15 DICER1 CMPK1 OR1J2 RGS9BP
HERC5 GSTK1 OSBPL8 SLC6A11 GPBAR1 GJB5 JAG2 SLC6A5 CCAR2 CPSF3 DAZAP2 OSBPL3 SLC6A8 POLR2A IKZF3 GIT1 CPSF1 PRTN3 MED15 CARM1 ELF5 MESP1 PCP2 GLA HIPK1
NPW SKIC8 HEXA CDK9 F13B NABP2 GBA2 SPIB VIP CPSF2 HCN3 PHF6 CKB PIGC SART1 MDH1 G6PC2 GPI RANBP9 ARHGEF28 AFF1 MIR21 ADORA2B INS RDH11
STAM2 RNF20 G6PC3 PYCR1 AFM TRAPPC10 HIPK3 TUBG1 KAT2B RGS7BP HAGH PAX9 AFF4 TPSG1 SFTPA2 SMAD5 TADA3 ZFP36 CLCNKB SLC6A3 SOD2 G6PD LHX2 PKM TRPV4
RBBP9 HCRTR1 CBFA2T3 TP53 KCNQ4 ANKK1 MAF1 PRKCA GUK1 SLC6A19 SHMT1 FOXO1 SHD CYTH2 GAS1 CRH ACO2 NPY AKT1 PEG3 GART ME1 ACO1 ADA HBD
GPD2 MIER1 LALBA A2M TPI1 TGM1 GANC SCN2A C5AR1 NT5C GAPDH BDH1 ENO2 ABHD14A PGK1 RAP1B GRM7 BDKRB2 NDUFAB1 HBB TALDO1 CFB CLPS GPANK1 FGF19
ABO FH PAH CTSE NANOG STAB2 TK1 CDX1 NFAT5 PAPPA SLC6A6 EOMES B2M TRPM3 GNB5 CRK WNK4 BIK ALB TRPM8 STAM CDK11A TBP XPO5 CCNH
DRD2 LSM4 ERG PIF1 MLLT1 PPP1R1B SMAD9 LMX1B FOS CCR2 CDK4 DDX21 HTRA1 MDH2 CA2 ALDH2 GC MMP11 AHSG ACP2 CLPP DSPP GRIA2 SLC17A5 CSN1S1
HPX

Gene list: dna-directed rna polymerase complex
A protein complex that possesses DNA-directed RNA polymerase activity. (Gene Ontology, GO_0000428)
